Avellino corneal dystrophy
Homo sapiens, DisGeNET, all sources

UMLS: C1275685
Class: Disease or Syndrome

Score 0.3 or more (2):
TGFBI, LPIN2

Score below 0.1, mostly text-mined (113):
CRK, MAPK14, CXCL10, MAPK1, SOX9, TRPV1, AIMP2, GRAP2, AHSA1, RNF19A, POLDIP2, IL33, APP, CD1A, FOXF1, FLG, GCDH, IFNG, IL4, IL6, IL10, CCL17, STAT3, TGFB1, TLR4,
TNF, TRPA1, CCL27, GADD45G, CRIPTOP6, ACD, GUCY2EP, PARP1, AKT1, ATF4, BMPR2, CASP3, CAT, CD1B, CD1C, CD1D, CDA, CETP, CNR2, ACE, DHODH, ERN1, FN1, FOS, FOSB,
GATA1, CCR10, CXCR3, GRP, HLA-F, HPD, HSPA5, IFNA1, IFNA13, IL1A, IL1B, IL7, IL9, IL16, IL17A, JAK2, JUN, JUNB, JUND, KRT17, MMP14, P4HB, EIF2AK2, RPS19, CCL2,
CCL8, CCL19, CXCL11, SDC1, SEL1L, TGFB2, TGFB3, TP53, XBP1, STC2, CCN6, SOCS3, AIMP1, POSTN, KLF1, IL24, MMRN1, BACE1, AGO2, VSX1, IL22, IL23A, IL17D, IL26, MYDGF,
SUCNR1, CLMP, PDCD1LG2, NLRP3, MRGPRX2, CDAN1, IL27, MCIDAS, FLG2, MIR155, MIR21, CCR2, LINC02605
